# cortical actin cytoskeleton

Organism: Caenorhabditis elegans
Source: Gene Ontology annotations
Aspect: cellular component
Evidence codes: IBA biological aspect of ancestor; IDA direct assay; IEA electronic annotation

The portion of the actin cytoskeleton, comprising filamentous actin and associated proteins, that lies just beneath the plasma membrane.

Genes annotated directly (4):
- nab-1 (Neurabin-1): is active in, IBA | located in, IDA PMID:22231427
- pkc-3 (Protein kinase C-like 3): located in, IDA PMID:9422779
- unc-70 (Spectrin beta chain): is active in, IBA | located in, IEA
- wsp-1 (CRIB domain-containing protein): located in, IDA PMID:12640035

Genes annotated directly: is active in, IBA (12):
unc-78 lgl-1 cap-2 spc-1 Y50D7A.10 sma-1 dbn-1 tag-138 atn-1 spc-2 hipr-1 aipl-1

Further genes annotated to more specific terms (8):
- act-5 (Actin)
- unc-94 (Tropomodulin)
- ani-1 (Anillin-like protein 1)
- ifb-2 (Intermediate filament protein ifb-2)
- cyk-1 (WAPL domain-containing protein)
- rtkn-1 (PH domain-containing protein)
- ani-3 (Anillin-like protein 3)
- ani-2 (Anillin-like protein 2)

Identifier: GO:0030864
Parent terms: is a cortical cytoskeleton; part of actin cytoskeleton
Child terms with annotated genes: actomyosin contractile ring (5); spectrin (1); terminal web (3)
